# Inositol 1,4,5-triphosphate

Organism: Homo sapiens
Source: DSigDB
Evidence: text mining of abstracts

Genes named with it (34):
- TRPC3 (transient receptor potential cation channel subfamily C member 3): PMID 21062895, 20179100, 20378853, 22129540, 20933035, 23045459
- CASR (calcium sensing receptor): PMID 23220722, 21059370, 22820094, 24854918, 24854918
- DDR2 (discoidin domain receptor tyrosine kinase 2): PMID 23177477, 23490200, 20547763, 21211516, 24269904, 23140367
- INS (insulin): PMID 22884029, 21860691, 22135216, 23302634, 19880808
- RHO (rhodopsin): PMID 20060933, 20538988, 21906602, 19819309, 21094224
- EPHB2 (EPH receptor B2): PMID 20348219, 23201462, 21390260, 21151481, 23047241
- ABCA1 (ATP binding cassette subfamily A member 1): PMID 24809798, 23185493, 23201462, 22912364, 20854802, 21737448
- ITPR3 (inositol 1,4,5-trisphosphate receptor type 3): PMID 23380704, 24086050, 24476691, 20174630, 19464757, 21511385
- PRRT2 (proline rich transmembrane protein 2): PMID 21945596, 22013076, 20861471, 21506110, 21339289, 23326123
- SCD (stearoyl-CoA desaturase): PMID 21353305, 21550988, 21118669, 21457704, 22442207, 19723525
- ORAI1 (ORAI calcium release-activated calcium modulator 1): PMID 24800221, 23312019, 20204722, 21115697, 21115697, 20307213
- STIM1 (stromal interaction molecule 1): PMID 21353305, 23312019, 23312019, 20801505, 22088247, 22088247
- NGF (nerve growth factor): PMID 21211516, 22655093, 21390260, 20854802, 20854802, 23864704
- GRM1 (glutamate metabotropic receptor 1): PMID 21701896, 20034999, 23303475, 23303475, 23175844
- ROCK1 (Rho associated coiled-coil containing protein kinase 1): PMID 21493898, 21493898, 22902183, 22902183, 22929228, 20854802
- PRDX2 (peroxiredoxin 2): PMID 23007586, 23035706, 22086556, 23388389, 23900730, 23900730
- SLC25A20 (solute carrier family 25 member 20): PMID 20174630, 19700517, 23255663, 23905643, 22367186, 19889626
- ATP8A2 (ATPase phospholipid transporting 8A2): PMID 20655464, 19700517, 23122229, 20304819, 23955339, 22183808
- IGFBP1 (insulin like growth factor binding protein 1): PMID 22766271, 20727967, 23671040, 23671040, 23255067, 23255067
- ATP1B1 (ATPase Na+/K+ transporting subunit beta 1): PMID 21057641, 22814436, 24198396, 24197491, 22416217
- PGP (phosphoglycolate phosphatase): PMID 21719997, 23347013, 24621336, 23282171, 23829777
- TYRP1 (tyrosinase related protein 1): PMID 22367186, 21118669, 22088247, 20648625, 20861471, 23045459
- MAPK3 (mitogen-activated protein kinase 3): PMID 20348219, 20395455, 23185493, 23185493, 20233329, 20233329
- EDN1 (endothelin 1): PMID 20201888, 20201888, 22766271, 20304819, 23408969, 20616315
- RYR1 (ryanodine receptor 1): PMID 22960455, 22623752, 22623752, 21099340, 21099340, 21353305
- P2RY2 (purinergic receptor P2Y2): PMID 20958799, 21245148, 22249129, 22767215, 22767215, 22767215
- BCL2 (BCL2 apoptosis regulator): PMID 24518293, 23058917, 21167476, 19723706, 19723525, 22261254
- TRPC6 (transient receptor potential cation channel subfamily C member 6): PMID 20204722, 24397990, 20211974, 20378853, 22129540, 24866019
- GJA1 (gap junction protein alpha 1): PMID 23291251, 22577485, 22577485, 20016202, 20016202, 21413022
- CYSLTR2 (cysteinyl leukotriene receptor 2): PMID 21945596, 20616315, 21944751, 24475116, 23698749, 20705669
- AGT (angiotensinogen): PMID 20201888, 20584908, 20616315, 21613610, 20852052, 19910464
- AURKB (aurora kinase B): PMID 21479917, 21220313, 21220313, 20179100, 22427743, 21486279
- KRIT1 (KRIT1 ankyrin repeat containing): PMID 24001309, 20378853, 22129540, 23045459, 23630338
- MTOR (mechanistic target of rapamycin kinase): PMID 22992733, 23305836, 23671040, 21151481, 23047241
